Organism: Candida albicans SC5314
Source: Gene Ontology annotations
Aspect: biological process
Evidence codes: IEA electronic annotation

Genes annotated directly (2):
- LHP1 (Lhp1p): acts upstream of or within, IEA
- RPC11 (DNA-directed RNA polymerase III core subunit): acts upstream of or within, IEA

Further genes annotated to more specific terms (2):
CAALFM_C300420WA, CAALFM_C400880WA

GO term: tRNA 3'-end processing
The process in which the 3' end of a pre-tRNA molecule is converted to that of a mature tRNA.
Identifier: GO:0042780
Synonyms: tRNA 3' processing
Parent terms: is a tRNA processing; is a RNA 3'-end processing
Child terms with annotated genes: tRNA 3'-terminal CCA addition (1); mitochondrial tRNA 3'-end processing (2)
